HP_ABNORMAL_SPERM_MOTILITY
Homo sapiens, MSigDB 2026.2.Hs, Human Phenotype Ontology

Abnormal sperm motility. An anomaly of the mobility of ejaculated sperm. [https://orcid.org/0000-0002-0736-9199]

Exact source: HP:0012206

Members (128):
AK7 AK9 AKAP3 ALG5 ALG9 ARL2BP ARMC12 ARMC2 BICC1 BRDT BRWD1 CATIP CATSPER1 CATSPER2 CCDC146 CCDC34 CCDC39 CCDC40 CCIN CCNO CDC14A CEP112 CFAP206 CFAP221 CFAP251
CFAP298 CFAP300 CFAP410 CFAP43 CFAP45 CFAP47 CFAP54 CFAP57 CFAP58 CFAP61 CFAP65 CFAP69 CFAP70 CFAP74 CFAP91 CLXN CT55 CYLC1 DAW1 DNAAF1 DNAAF11 DNAAF19 DNAAF2 DNAAF3 DNAAF4
DNAAF5 DNAAF6 DNAH1 DNAH10 DNAH11 DNAH12 DNAH17 DNAH2 DNAH5 DNAH7 DNAH8 DNAH9 DNAI1 DNAI2 DNAJB11 DNAJB13 DNAL1 DNALI1 DNHD1 DRC1 DRC2 DRC4 DZIP1 FBXO43 FOXJ1
FSIP2 GANAB GAS2L2 GBA2 HNF1B HYDIN IFT140 IFT74 KCNU1 KLHL10 LRRC23 LRRC56 MCIDAS NEK10 NEK8 NME5 NME8 NUP210L ODAD1 ODAD2 ODAD3 ODAD4 OFD1 PDE11A PDHA2
PKD1 PKD2 PMFBP1 PRKAR1A RPGR RPL10L RSPH1 RSPH3 RSPH4A RSPH9 SEPTIN12 SLC26A8 SPACA1 SPAG1 SPAG17 SPEF2 SPINK2 SSX1 STK33 STK36 STRC SUN5 TEKT3 TTC12 TTC29
USP26 WDR19 ZMYND10
